Gene list: CCRF-HSB-2
Species: Homo sapiens
Database: Enrichr library DepMap WG CRISPR Screens Broad CellLines 2019
Set type: genes whose CRISPR knockout reduces the fitness of a cancer cell line
Resource: https://depmap.org/

Genes (464):
ABCC3, ABHD14A, ABI1, ABT1, ACD, ACTG1, ACTL7A, ADAM11, ADRA2B, ADSS2, AFTPH, AGXT2, AIF1, AKIP1, ALKBH1, ALKBH5, ALOX15, ANP32E, AP1G2, APC, ARHGEF39, ARID3A, ARSA, ARV1, ASIC1,
ASNS, ASPM, ATP1B3, ATP5MC1, ATP5MGL, AURKC, B9D1, BACC1, BAG2, BAK1, BCCIP, BCKDHB, BEAN1, BIRC6, BLOC1S2, BMAL1, BNIP2, BORCS8, BTG1, C16orf86, C17orf58, C19orf25, C21orf58, C3orf38, C8orf82,
CARM1, CASC3, CASTOR1, CCDC107, CCDC51, CCDC87, CCL1, CCND3, CD3D, CD5, CDC20B, CDC50A, CDH5, CDRT15P3, CEBPA, CELF2, CENPB, CENPV, CEP250, CEP78, CERCAM, CHD8, CHKA, CHRAC1, CHRND,
CIAO2A, CITED2, CKAP2L, CLCC1, CLPS, COIL, COL5A3, COPS9, COX11, COX6A1, CRK, CSNK1D, CSNK2A1, CTAGE9, CTC1, CUL7, CYBRD1, CYP4F3, DAGLA, DBNDD1, DBT, DDX19B, DESI1, DEXI, DIAPH3,
DLX2, DMRTA2, DNAJB11, DOCK2, DOK4, DPH1, DPPA2, DPPA5, DPYD, DXO, DYNLT1, DYNLT2, EAF1, ECT2L, EEF1AKMT2, EFCAB14, EFNA3, EIF3J, EIF4G3, ELL3, ELMO2, EML2-AS1, ENDOG, ENKD1, EPSTI1,
EXOC3-AS1, EYA3, F2RL2, FABP5, FADD, FAIM, FAM186A, FAM91A1, FANCM, FASN, FDX1, FIS1, FLOT1, FLOT2, FMNL1, FMO1, FOXL2, FRG1, GAB2, GABARAP, GABPB2, GALNT12, GATA3, GCSH, GDPD1,
GFI1, GID4, GJD3, GML, GNB2, GOLGA2, GOLGA6L6, GOLGA8N, GPANK1, GPI, GPR137, GSTO1, GTF2F1, GTF2I, H2AC12, H2AC14, H2AC25, H2AC7, H2BC10, H2BC15, H2BC18, H2BC21, H2BC3, H2BC5, H2BC7,
H3-3B, H3C11, H3C2, H3C3, H3C4, H4C12, H4C13, H4C4, H4C7, HADHA, HDAC5, HEATR4, HES7, HEXIM1, HID1, HLA-A, HOXB7, HOXB8, HOXB9, HOXD4, HRAS, HS6ST1, HSPA1A, HSPA1B, IFITM5,
IFNLR1, IGSF22, INO80B, INTS12, IP6K3, IRX3, ITGA4, ITGAV, ITLN2, ITPA, ITPKA, JUN, KCNJ4, KIAA0513, KIAA0586, KIF20A, KIF27, KLHDC8A, KLHL17, KLLN, KRTAP5-1, KRTAP9-4, L3MBTL2, LACTB, LASP1,
LCK, LGALS3BP, LGALS9B, LIN52, LIN54, LINC02693, LMO2, LRCH3, LRRC1, LRRC15, LRRC3C, LRRC41, LRRC75A, LUC7L2, LYPD2, LYRM2, MAP3K11, MAP3K20, MAP3K3, MARCHF6, MARCHF9, MCUR1, MEA1, MEMO1, METTL23,
MEX3B, MINDY2, MKS1, MLX, MPND, MRM1, MRPS18C, MSL1, MT1X, MT2A, MTRF1L, MTRNR2L1, MXRA7, MYB, MYBPC3, NACA2, NAT9, NCR2, NDUFA13, NDUFA9, NEK2, NISCH, NOCT, NOL3, NPIPB6,
NR6A1, NRARP, NSRP1, NTHL1, NUP58, OARD1, ODR4, OGG1, OPRL1, OR13F1, OR2T4, OR4D2, OR4M2, OR4Q3, OR7G2, OR8A1, OVCA2, P2RX3, P3H4, PABIR1, PACSIN1, PARP10, PAXX, PCGF2, PDCL,
PDS5A, PHETA2, PHGR1, PIGB, PIK3CD, PIMREG, PIWIL3, PKD1, PLA2G6, PLA2G7, PLAGL1, PM20D2, PNISR, PNMA1, POC1B, POLE3, PPM1J, PPP4R3A, PRAC1, PRAMEF12, PRCC, PRKCA, PRRT2, PSMD9, PTGER3,
PTGES2, PTMA, PTTG1, RAB11A, RAB26, RABL2A, RABL6, RAC3, RAPGEF1, RAPGEFL1, RASGRP1, RASIP1, REX1BD, RFFL, RFXAP, RHEB, RHPN2, RILPL2, RNF123, RNF31, RSAD1, RSPH3, RXRA, SACK1E, SCARB1,
SCTR, SDHAF1, SERF2, SET, SHPK, SIMC1, SKA2, SKAP1, SLC16A11, SLC16A13, SLC16A3, SLC26A10P, SLC27A2, SLC35G6, SLC39A6, SLC3A2, SLC4A1AP, SLC4A5, SLC9A3, SLX9, SMARCA5, SMARCC1, SMARCD2, SMG8, SMR3A,
SNAP29, SOAT2, SOCS3, SOS1, SPHK1, SPNS1, SPTSSA, SREBF1, SSB, SSBP2, SSBP4, ST6GALNAC6, STN1, STRA13, STX12, SWSAP1, SYNCRIP, SYNPO2L, SYT5, SYVN1, TAT, TBC1D10B, TBC1D22B, TBC1D28, TBX21,
TCFL5, TEKT2, TEX29, TFPT, TGFBRAP1, TLE3, TM2D3, TMC6, TMEM141, TMEM242, TMEM245, TMEM270, TMEM64, TMX1, TOP3B, TP53, TPPP, TRAPPC2L, TRAPPC6B, TRIM37, TRPV4, TSLIG1, TTC33, TYMS, UBE2S,
UCHL5, UGP2, UGT1A6, UGT2B11, UNC119, USB1, USH1G, USP4, USP43, UST, UTP6, UXS1, VAC14, VCPIP1, VCPKMT, VMAC, VPS37C, VPS4A, WASHC3, WBP1L, WRAP53, XKR7, XPA, XYLT2, YBX3,
ZBTB12, ZC3H13, ZFP57, ZMYND15, ZNF133, ZNF254, ZNF273, ZNF469, ZNF521, ZNF675, ZNF69, ZNF728, ZNF750, ZSWIM7
